Organism: Homo sapiens
Source: singleCellBase
Tissue: Blood

Markers, PMID 29706549 (1):
CD34

Cell type: Hspc, Blood
Papers: Integrated Single-Cell Analysis Maps the Continuous Regulatory Landscape of Human Hematopoietic Differentiation
